Organism: Xenopus tropicalis
Source: Alliance of Genome Resources disease annotations
Evidence codes: IEA electronic annotation

Associated genes (1):
- blnk (B cell linker): implicated via orthology, IEA based on BLNK (Hsa)

Disease: agammaglobulinemia 4
An agammaglobulinemia that has material basis in a mutation a homozygous mutation in the BLNK gene on chromosome 10q23.2.
Identifier: DOID:0060027
Synonyms: AGM4; autosomal recessive agammaglobulinemia 4; autosomal recessive agammaglobulinemia due to BLNK defect; B cell linker protein deficiency; BLNK deficiency
Parent terms: is a autosomal recessive disease; is a agammaglobulinemia
